DNA-templated transcription
Aspergillus nidulans FGSC A4, Gene Ontology annotations

The synthesis of an RNA transcript from a DNA template.

Identifier: GO:0006351
Synonyms: DNA-dependent transcription; transcription, DNA-dependent; transcription, DNA-templated
Parent terms: is a RNA biosynthetic process; part of gene expression
Child terms with annotated genes: DNA-templated transcription initiation (66); DNA-templated transcription termination (20); DNA-templated transcription elongation (31); transcription by RNA polymerase I (21); transcription by RNA polymerase II (76); transcription by RNA polymerase III (22); mitochondrial transcription (1); mRNA transcription (2); snRNA transcription (2); sno(s)RNA transcription (1); rRNA transcription (18); tRNA transcription (10)
Aspect: biological process
Evidence codes: IEA electronic annotation; IMP mutant phenotype

Genes annotated directly (2):
- ANIA_01848 (protein nosA): involved in, IEA | acts upstream of or within, IMP PMID:16780567
- hapE (CCAAT-binding factor complex subunit HapE): acts upstream of or within, IMP PMID:9858535

Genes annotated directly: involved in, IEA (375):
acuM, adaB, afoA, amdR, amdX, ANIA_00026, ANIA_00094, ANIA_00096, ANIA_00153, ANIA_00162, ANIA_00192, ANIA_00197, ANIA_00202, ANIA_00223, ANIA_00321, ANIA_00333, ANIA_00364, ANIA_00388, ANIA_00486, ANIA_00507, ANIA_00533, ANIA_00568, ANIA_00619, ANIA_00668, ANIA_00718,
ANIA_00742, ANIA_00752, ANIA_00809, ANIA_00835, ANIA_00853, ANIA_00863, ANIA_00902, ANIA_00928, ANIA_00937, ANIA_01060, ANIA_01077, ANIA_01183, ANIA_01303, ANIA_01402, ANIA_01406, ANIA_01447, ANIA_01518, ANIA_01521, ANIA_01538, ANIA_01569, ANIA_01584, ANIA_01641, ANIA_01678, ANIA_01729, ANIA_01736,
ANIA_01777, ANIA_01820, ANIA_01824, ANIA_01829, ANIA_01893, ANIA_01924, ANIA_01927, ANIA_01929, ANIA_02016, ANIA_02036, ANIA_02122, ANIA_02136, ANIA_02241, ANIA_02270, ANIA_02283, ANIA_02296, ANIA_02324, ANIA_02354, ANIA_02367, ANIA_02375, ANIA_02415, ANIA_02422, ANIA_02553, ANIA_02597, ANIA_02615,
ANIA_02644, ANIA_02650, ANIA_02667, ANIA_02672, ANIA_02677, ANIA_02725, ANIA_02747, ANIA_02763, ANIA_02780, ANIA_02782, ANIA_02785, ANIA_02826, ANIA_02839, ANIA_02852, ANIA_02905, ANIA_02944, ANIA_03050, ANIA_03075, ANIA_03108, ANIA_03154, ANIA_03217, ANIA_03269, ANIA_03280, ANIA_03290, ANIA_03300,
ANIA_03356, ANIA_03369, ANIA_03385, ANIA_03391, ANIA_03433, ANIA_03501, ANIA_03502, ANIA_03506, ANIA_03637, ANIA_03650, ANIA_03683, ANIA_03684, ANIA_03768, ANIA_03769, ANIA_03835, ANIA_03863, ANIA_03868, ANIA_03900, ANIA_03911, ANIA_03933, ANIA_03986, ANIA_04001, ANIA_04013, ANIA_04096, ANIA_04118,
ANIA_04123, ANIA_04175, ANIA_04185, ANIA_04219, ANIA_04247, ANIA_04269, ANIA_04283, ANIA_04343, ANIA_04486, ANIA_04489, ANIA_04524, ANIA_04527, ANIA_04606, ANIA_04618, ANIA_04626, ANIA_04744, ANIA_04773, ANIA_04785, ANIA_04821, ANIA_04837, ANIA_04861, ANIA_04933, ANIA_04972, ANIA_05040, ANIA_05052,
ANIA_05070, ANIA_05077, ANIA_05118, ANIA_05170, ANIA_05182, ANIA_05220, ANIA_05259, ANIA_05274, ANIA_05279, ANIA_05294, ANIA_05299, ANIA_05390, ANIA_05405, ANIA_05412, ANIA_05431, ANIA_05498, ANIA_05533, ANIA_05546, ANIA_05569, ANIA_05609, ANIA_05651, ANIA_05691, ANIA_05775, ANIA_05808, ANIA_05859,
ANIA_05870, ANIA_05924, ANIA_05955, ANIA_06030, ANIA_06091, ANIA_06129, ANIA_06166, ANIA_06173, ANIA_06218, ANIA_06252, ANIA_06322, ANIA_06392, ANIA_06396, ANIA_06430, ANIA_06558, ANIA_06667, ANIA_06684, ANIA_06715, ANIA_06733, ANIA_06747, ANIA_06759, ANIA_06762, ANIA_06788, ANIA_06832, ANIA_06837,
ANIA_06846, ANIA_06884, ANIA_06889, ANIA_07061, ANIA_07118, ANIA_07163, ANIA_07189, ANIA_07190, ANIA_07223, ANIA_07332, ANIA_07343, ANIA_07346, ANIA_07376, ANIA_07379, ANIA_07434, ANIA_07507, ANIA_07508, ANIA_07584, ANIA_07592, ANIA_07596, ANIA_07608, ANIA_07609, ANIA_07776, ANIA_07788, ANIA_07867,
ANIA_07919, ANIA_07921, ANIA_07923, ANIA_07942, ANIA_07951, ANIA_07971, ANIA_08079, ANIA_08103, ANIA_08111, ANIA_08125, ANIA_08129, ANIA_08161, ANIA_08164, ANIA_08177, ANIA_08211, ANIA_08298, ANIA_08345, ANIA_08355, ANIA_08357, ANIA_08377, ANIA_08391, ANIA_08426, ANIA_08431, ANIA_08441, ANIA_08447,
ANIA_08460, ANIA_08469, ANIA_08473, ANIA_08506, ANIA_08509, ANIA_08529, ANIA_08535, ANIA_08590, ANIA_08596, ANIA_08636, ANIA_08645, ANIA_08655, ANIA_08666, ANIA_08732, ANIA_08735, ANIA_08753, ANIA_08778, ANIA_08885, ANIA_08894, ANIA_08902, ANIA_08916, ANIA_08918, ANIA_08930, ANIA_08938, ANIA_08973,
ANIA_09013, ANIA_09025, ANIA_09026, ANIA_09043, ANIA_09047, ANIA_09050, ANIA_09117, ANIA_09120, ANIA_09141, ANIA_09147, ANIA_09292, ANIA_09373, ANIA_09395, ANIA_09458, ANIA_09516, ANIA_09538, ANIA_10083, ANIA_10105, ANIA_10120, ANIA_10128, ANIA_10192, ANIA_10262, ANIA_10294, ANIA_10300, ANIA_10316,
ANIA_10331, ANIA_10384, ANIA_10423, ANIA_10432, ANIA_10463, ANIA_10467, ANIA_10491, ANIA_10504, ANIA_10517, ANIA_10541, ANIA_10543, ANIA_10548, ANIA_10550, ANIA_10597, ANIA_10600, ANIA_10606, ANIA_10623, ANIA_10638, ANIA_10659, ANIA_10670, ANIA_10679, ANIA_10775, ANIA_10789, ANIA_10897, ANIA_10906,
ANIA_10910, ANIA_10911, ANIA_10912, ANIA_10957, ANIA_10961, ANIA_10970, ANIA_10976, ANIA_10979, ANIA_11003, ANIA_11093, ANIA_11098, ANIA_11099, ANIA_11112, ANIA_11165, ANIA_11169, ANIA_11183, ANIA_11185, ANIA_11195, ANIA_11212, ANIA_11216, ANIA_11222, ANIA_11228, ANIA_11406, ANIA_11793, ANIA_11818,
ANIA_12314, ANIA_13001, asqA, atrR, clcA, dbaA, facB, farA, farB1, flbD, hapB, hir1, hxnR, ino80, mac1, MAT1, mpt, nirA, prtT, qutA, rlmA, rpc82, sclB, uaY, xlnR

Further genes annotated to more specific terms (86):
ANIA_00138, ANIA_00154, ANIA_00253, ANIA_00292, ANIA_00312, ANIA_00360, ANIA_00407, ANIA_00719, ANIA_00794, ANIA_00816, ANIA_00989, ANIA_01353, ANIA_01369, ANIA_01391, ANIA_01494, ANIA_01645, ANIA_01668, ANIA_01842, ANIA_02135, ANIA_02211, ANIA_02235, ANIA_02278, ANIA_02769, ANIA_02771, ANIA_03116,
ANIA_03166, ANIA_03448, ANIA_03812, ANIA_03907, ANIA_03926, ANIA_04600, ANIA_04928, ANIA_04949, ANIA_05124, ANIA_05345, ANIA_05894, ANIA_05910, ANIA_05921, ANIA_05980, ANIA_05995, ANIA_06142, ANIA_06178, ANIA_06217, ANIA_06575, ANIA_06706, ANIA_07015, ANIA_07342, ANIA_07559, ANIA_07905, ANIA_07997,
ANIA_08201, ANIA_08232, ANIA_08276, ANIA_08853, ANIA_08888, ANIA_09091, ANIA_09102, ANIA_09125, ANIA_09436, ANIA_10191, ANIA_10317, ANIA_10362, ANIA_10501, ANIA_11056, ANIA_11128, ANIA_11131, ANIA_11224, ccr4, esa1, gcnE, htz1, kin28, med8, nctA, nctB,
nut1, ptkA, rai1, spt16, spt4, spt5, spt6, ssuA, swr1, tbpA, toa2
